GO term: negative regulation of type I interferon production
Species: Xenopus tropicalis
Database: Gene Ontology annotations
Description: Any process that stops, prevents, or reduces the frequency, rate, or extent of type I interferon production. Type I interferons include the interferon-alpha, beta, delta, episilon, zeta, kappa, tau, and omega gene families.
Identifier: GO:0032480
Synonyms: down regulation of type I interferon production; down-regulation of type I interferon production; downregulation of type I interferon production; negative regulation of type I IFN production
Parent terms: is a negative regulation of cytokine production; is a regulation of type I interferon production
Regulates: negatively regulates type I interferon production
Aspect: biological process
Evidence codes: IEA electronic annotation

Genes annotated directly (1):
- gpatch3 (G-patch domain containing 3): acts upstream of or within, IEA
